beta-N-acetylhexosaminidase activity
Pseudomonas aeruginosa PAO1, Gene Ontology annotations

Catalysis of the hydrolysis of terminal non-reducing N-acetyl-D-hexosamine residues in N-acetyl-beta-D-hexosaminides.

Identifier: GO:0004563
Parent terms: is a hexosaminidase activity
Child terms with annotated genes: beta-N-acetylglucosaminidase activity (1)
Aspect: molecular function
Evidence codes: IEA electronic annotation

Genes annotated directly (1):
- nagZ (beta-hexosaminidase): enables, IEA
